Fructose-1,6-diphosphatase Deficiency
Homo sapiens, PathWhiz, Enrichment Map gene sets

Identifier: PW121882

Genes (18):
SLC25A18 HK1 BPGM TPI1 CAD SLC2A13 ALDOB PGAM1 FBP2 G6PC3 PCK2 GAPDHS MDH2 ENO1 GPI PANK4 GALM MPC1
